Organism: Mus musculus
Source: miEAA, GO Annotations indirect mature

microRNAs (117):
mmu-let-7b-5p, mmu-miR-10a-5p, mmu-miR-10b-5p, mmu-miR-1195, mmu-miR-1199-5p, mmu-miR-124-3p, mmu-miR-124-5p, mmu-miR-125a-5p, mmu-miR-125b-5p, mmu-miR-129-5p, mmu-miR-132-3p, mmu-miR-133a-3p, mmu-miR-136-5p, mmu-miR-137-3p, mmu-miR-140-3p, mmu-miR-149-5p, mmu-miR-155-3p, mmu-miR-155-5p, mmu-miR-15a-5p, mmu-miR-17-5p, mmu-miR-181a-5p, mmu-miR-185-5p, mmu-miR-188-5p, mmu-miR-1896, mmu-miR-1898,
mmu-miR-18a-5p, mmu-miR-190a-5p, mmu-miR-194-5p, mmu-miR-19a-3p, mmu-miR-19b-3p, mmu-miR-1a-3p, mmu-miR-1b-5p, mmu-miR-206-3p, mmu-miR-212-3p, mmu-miR-212-5p, mmu-miR-214-3p, mmu-miR-219a-5p, mmu-miR-223-3p, mmu-miR-24-3p, mmu-miR-26a-5p, mmu-miR-296-3p, mmu-miR-297a-5p, mmu-miR-297b-3p, mmu-miR-298-5p, mmu-miR-29a-3p, mmu-miR-29b-1-5p, mmu-miR-29b-3p, mmu-miR-301b-3p, mmu-miR-3064-5p, mmu-miR-3065-5p,
mmu-miR-3084-3p, mmu-miR-3085-3p, mmu-miR-3089-5p, mmu-miR-3090-5p, mmu-miR-30a-5p, mmu-miR-30c-5p, mmu-miR-30e-5p, mmu-miR-3102-5p, mmu-miR-324-3p, mmu-miR-329-3p, mmu-miR-339-5p, mmu-miR-340-5p, mmu-miR-346-3p, mmu-miR-3473a, mmu-miR-34a-5p, mmu-miR-34b-5p, mmu-miR-34c-5p, mmu-miR-351-5p, mmu-miR-362-3p, mmu-miR-362-5p, mmu-miR-370-3p, mmu-miR-377-3p, mmu-miR-425-5p, mmu-miR-449a-5p, mmu-miR-449b,
mmu-miR-449c-5p, mmu-miR-466a-3p, mmu-miR-466b-3p, mmu-miR-466c-3p, mmu-miR-466d-3p, mmu-miR-466e-3p, mmu-miR-466f-3p, mmu-miR-466i-3p, mmu-miR-466m-3p, mmu-miR-466o-3p, mmu-miR-466p-3p, mmu-miR-466q, mmu-miR-467f, mmu-miR-467g, mmu-miR-483-5p, mmu-miR-494-3p, mmu-miR-503-5p, mmu-miR-5098, mmu-miR-5107-5p, mmu-miR-5126, mmu-miR-5135, mmu-miR-541-5p, mmu-miR-544-5p, mmu-miR-546, mmu-miR-582-5p,
mmu-miR-6365, mmu-miR-665-3p, mmu-miR-666-3p, mmu-miR-669c-3p, mmu-miR-692, mmu-miR-706, mmu-miR-7073-3p, mmu-miR-709, mmu-miR-713, mmu-miR-7a-5p, mmu-miR-7b-5p, mmu-miR-804, mmu-miR-876-5p, mmu-miR-882, mmu-miR-9-5p, mmu-miR-92a-3p, mmu-miR-99b-5p

microRNA set: regulation of protein phosphorylation (GO:0001932)
